# X-linked cone-rod dystrophy 3

Organism: Homo sapiens
Source: GenCC gene-disease validity submissions

Genes (1):
- CACNA1F (calcium voltage-gated channel subunit alpha1 F): strong (x-linked, Labcorp Genetics (formerly Invitae)) PMID:16505158 PMID:23776498

Identifier: MONDO:0010335
